# RNA polymerase I core binding

Organism: Caenorhabditis elegans
Source: Gene Ontology annotations
Aspect: molecular function
Evidence codes: IDA direct assay

Binding to a RNA polymerase I core enzyme, a multisubunit eukaryotic nuclear RNA polymerase typically composed of seventeen subunits.

Genes annotated directly (1):
- dao-5 (Nucleolar protein dao-5): enables, IDA PMID:24722283

Identifier: GO:0001042
Parent terms: is a RNA polymerase core enzyme binding
